# Cow milk allergy

Organism: Homo sapiens
Source: DisGeNET, all sources
Class: Disease or Syndrome

Score 0.1 to 0.3 (4):
NRXN1, RBM8A, CNTNAP2, LOC102723971

Score below 0.1, mostly text-mined (34):
- FOXP3 (forkhead box P3)
- LALBA (lactalbumin alpha)
- EHF (ETS homologous factor)
- IL2RA (interleukin 2 receptor subunit alpha)
- ISG20 (interferon stimulated exonuclease gene 20)
- ALB (albumin)
- TSPO (translocator protein)
- CHRM3 (cholinergic receptor muscarinic 3)
- CRP (C-reactive protein)
- CSN3 (casein kappa)
- CTAA1 (cataract, anterior polar 1)
- GATA3 (GATA binding protein 3)
- GLB1 (galactosidase beta 1)
- HLA-DRB1 (major histocompatibility complex, class II, DR beta 1)
- IL4 (interleukin 4)
- IL7R (interleukin 7 receptor)
- IL9 (interleukin 9)
- IL10 (interleukin 10)
- LCT (lactase)
- LEP (leptin)
- LNPEP (leucyl and cystinyl aminopeptidase)
- SERPINB6 (serpin family B member 6)
- PTH (parathyroid hormone)
- STAT6 (signal transducer and activator of transcription 6)
- TGFB1 (transforming growth factor beta 1)
- HACD1 (3-hydroxyacyl-CoA dehydratase 1)
- CAP1 (cyclase associated actin cytoskeleton regulatory protein 1)
- SORBS1 (sorbin and SH3 domain containing 1)
- CD300C (CD300c molecule)
- BRD4 (bromodomain containing 4)
- IL22 (interleukin 22)
- TSLP (thymic stromal lymphopoietin)
- RBM45 (RNA binding motif protein 45)
- MIR193A (microRNA 193a)

UMLS: C0266815
